# lysine-tRNA ligase activity

Organism: Candida albicans SC5314
Source: Gene Ontology annotations
Aspect: molecular function
Evidence codes: IBA biological aspect of ancestor

Catalysis of the reaction: ATP + L-lysine + tRNA(Lys) = AMP + diphosphate + L-lysyl-tRNA(Lys).

Genes annotated directly (2):
- KRS1 (lysine--tRNA ligase): enables, IBA
- MSK1 (lysine--tRNA ligase): enables, IBA

Identifier: GO:0004824
Synonyms: lysyl-tRNA synthetase activity
Parent terms: is a aminoacyl-tRNA ligase activity
